Organism: Macaca mulatta
Source: Gene Ontology annotations
Aspect: biological process
Evidence codes: IBA biological aspect of ancestor; IEA electronic annotation

Genes annotated directly (5):
- GZMA (granzyme A): involved in, IBA; IEA
- SRGN (serglycin): involved in, IBA; IEA
- PRF1 (perforin 1): involved in, IEA
- GZMK (granzyme K): involved in, IBA
- GZMB (granzyme B): involved in, IEA

GO term: granzyme-mediated programmed cell death signaling pathway
The series of molecular signals induced by granzymes which triggers the cell death of a cell. The pathway starts with reception of a granzyme signal, and ends when the execution phase of cell death is triggered. Granzymes are serine proteases that are secreted by cytotoxic T cells and natural killer cells to induce cell death in target cells.
Identifier: GO:0140507
Parent terms: is a signal transduction; part of programmed cell death
